# MAP4K4 (mitogen-activated protein kinase kinase kinase kinase 4)

Organism: Homo sapiens
Source: KEA3, STRING library
Content: functional partners from STRING

Associated proteins (651):
PTPRS NFKB1 IFNA1 SERPINB5 LORICRIN EDA TRAF3 MAP3K8 MYC ROCK1 TSHZ3 SULT1E1 JPH4 ALS2CL TMEM127 MAPK8IP3 ATP1A1 GBP3 PTPRD ACVR1B STRIP1 FN1 GRIA1 DUSP7 LTV1
KIF5A JPH2 NOTCH2 AHNAK DHX29 CSMD2 ARRB1 SLC7A14 MAPK6 IL33R DUSP6 TUBA1C FADD ATP6V1A NFKBIL1 PIK3CG NRBP1 JARID2 SUV39H1 TAB1 RIPK2 CACNA2D1 CDC42BPA MAPK8 MORN3
AJUBA ITGB1 PCDHGA10 BRD3 EYS EPB41L5 KRT1 CHST2 GAS2L1 TNFRSF1A P2RY1 MEIG1 HGF NCOR2 RSPH10B2 PLCE1 AGK RELA MBP RTTN CRY1 IGHMBP2 RRAS2 FAM81A ACVR1C
GAPDH ASCC2 NPAS2 SRP72 TEAD1 DLG5 EPHB1 NRAS IL1R1 MAP4K5 CTNNB1 TOLLIP TYROBP BRD2 MORN4 MYO3A MAP3K15 MAPK14 UBA1 PELI2 MYD88 THBS1 OTOG NLRX1 VLDLR
DVL3 IRAK2 IL1B FSCN1 NFKBIB HS2ST1 FXR1 ALB C6orf62 AKAP12 CACNB3 INS HRAS PRKCB LONRF2 FGFR1OP2 TNFSF11 BICD1 TRMT6 SIGIRR LIMS1 MAP3K7 DNAJA3 NME2 MESP2
MTSS2 NANOS2 RAB11A CCNG1 DUSP12 PRKCG RAP2B RAC1 ARHGEF40 PPARG NOTCH3 SLC9A1 AP2A1 SHH TMEM14A SFN IL1RAPL2 APOL6 TRIL SRC JUND ZYX AKT1 PNO1 IRF7
KRT5 LNX1 ARHGAP31 TANC2 RHOA MAP2K6 TMEM130 TM4SF18 EPHB2 PDCD10 RHOC SLC17A6 MAGOHB TUT1 PPP3CB MORN5 DOK1 ELAPOR1 MAP3K6 MAPDA NOP2 TIPE1 PPP1R14C CSNK1D LIF
MOB4 EPHA7 ACTB SYNGAP1 DUSP3 JUN UPP1 RAP2A PIM3 SEPTIN9 STK10 REL CNOT7 PPP1CA RIPK4 TNIP2 H3-7 CEBPA MAP2K3 IL1RAPL1 PUS3 PELI1 PPP2CB CHP1 PTK2B
RASGEF1C MAPK10 MAP2K4 SAG KIF1C LPP CDC42 ASB5 EEF1A2 RAB31 LRRC3 BRCA1 PRKAA1 NFKBIA GNG12 MAPK1 EEF1A1 APLP2 VASP CRADD LDB2 NFKBIE PHLPP2 PATJ PCMTD2
CHD8 RSPH1 CRB1 DDX5 CKAP2L MAP3K3 MAGI3 PPP1R15A IFNA17 HK1 RBBP8 PRCC NRBP2 EPB41L3 RASA2 IFNA21 TSKS OSCP1 GRIA2 BCL3 IL1R2 TANC1 DUSP1 RNF41 SRPK1
CHRNG ARR3 DVL2 CDH2 LY96 FEZ1 MAPRE2 TLR4 PPM1B FER1L6 SAV1 GCK TBX6 INSR RAC2 HEPACAM2 CACNB1 EZR PGK1 SLFN13 TMEM87A FMNL2 GAS2L2 NCK1 STK11
NRK SHANK1 ITPKB NEDD4 SRPK3 MAP3K19 POTEF ADD3 DUSP2 NME1-NME2 PPIB TLR2 STRIP2 PDZRN4 ZNF519 EI24 IL1A DNAJC5B STAT1 IRAK1 SLC2A4 SMOC2 SEPTIN7 MAP4K3 RHOB
P4HA1 ITPRIPL2 CASP2 ILK CCND1 MOB1A TRAF4 JPH1 MAPT BMPR1A PDZD2 CPEB1 ARAP2 ATG14 NAIP IL18R1 MAP3K11 FOXP2 C1QL1 TRIM24 PTEN BIRC3 CHUK IMMP2L KIF21A
LIMS3 SMTNL1 TLR9 PANK3 MAPK3 MAP4K1 CDCA7 TSC22D1 ATL1 PTPRF TRIM40 A1BG-AS1 RNF138 MSN APPL1 EGFR NME1 RAP2C CNOT11 MAP3K14 CLASP1 CDK16 CASP1 LATS2 TAOK1
CACNB4 ATRAID PDZRN3 GALNT3 GRHL2 CAP2 MYF5 ACVR1 FBXO2 SLC12A5 NFKB2 DYNC2H1 TOMM20L GMPS IRS2 BTK CDK18 AMFR PLEKHG4B CD40 DTX3 RGPD3 NFRKB SLC17A7 OSBPL6
ARF3 KIAA1191 CFLAR SPAG16 PAFAH1B1 STK40 IRS1 NFKBIZ NFAT5 GADD45A CDK12 DPYSL5 KRT4 TLR7 STAT3 RAC3 SARM1 DES TSHZ1 DAO LONRF3 TAF6 TP53 PRKCA MAP3K10
IFNA2 IKBKG NLGN2 TAOK2 DNMT3A ATP6V1B2 ARFGEF1 YAP1 TRIB2 PRKAA2 STRN3 MAP3K9 SYCE1 TNFAIP8 RHOU WDFY3 RELB RALA TGFBR1 C12orf43 TRAF1 TCF7L1 SLC20A1 TRAM2 RASA1
TNF CCNP SHANK2 ATP1A3 MYOZ1 CORT MADD TBC1D8B SBF1 KIF2C UBE2QL1 ERC1 ATP1A2 MAP2K7 MCF2L ITPA TRAF5 PRELID3B DDO BICD2 MAP3K12 MAP4K2 SUPT20H ARF5 CNBD2
TRAF6 RACGAP1 FMO5 MPHOSPH8 TANK NRG1 MORN1 RNF151 KRAS TSC22D2 TCF7L2 CEBPB LTBR LMNB2 DEGS1 PRDM2 MYH10 FLG DUSP22 ELK4 NFXL1 JAG2 TBPL2 KIF26B MAP3K1
LZIC ARCN1 LIMS4 RTN1 HSP90AA1 HIPK3 MAP3K5 C3orf38 RSPH10B TRIP10 FAIM2 CDK14 MAFA NLK E2F3 ARHGAP21 RAPGEF2 PIP5K1C PSMA1 IL1RAP ALS2 CCL2 CTTNBP2NL FOS TBC1D8
PTPRR HTRA3 NFATC2 DNAH3 STRN4 DDX51 KALRN ROCK2 RASGEF1A MAP3K21 MAPK9 ARGLU1 VRK3 PRR11 PSD4 MAPK4 STRN GUCY1B1 PID1 JUNB NOB1 MAP3K2 RIPK1 BIN1 FGFR2
MCTP2 CHRND EGF GRIA4 PLCB1 SRGAP3 DNAH5 GCKR FMO2 IQSEC1 ANKHD1 DVL1 KIF1B EDA2R PCM1 PPP3R1 SCUBE2 ANKRD2 CLASP2 CAP1 NR2C1 RASGEF1B ANKRD44 ARF6 HK2
DDX47 USP39 FGFR1 PXN PLA2G4E HSPE1-MOB4 EIF2AK2 TBC1D9B LIMS2 JAG1 RRM1 LDB1 ATM TXN PDPN HNRNPCL1 ACTG1 IL6 KHK IKBKB TRIP6 SLMAP ARL8A SNX6 TXNL4A
TBC1D31 CRY2 PTPN12 WNT7B RNF149 PTPN5 CSNK1A1L COQ9 ARRB2 FGF8 TAB2 RSU1 LATS1 CCNA1 GRIA3 CASP3 TNFAIP3 JPH3 ZNF654 CREBBP MYCBP2 IFNG IQCK PLCD3 RHOBTB3
MINK1 NID2 RDX TNIK CRB2 LANCL3 DLGAP1 NOTCH1 ERBB4 ARHGAP17 RPS6KA6 ANKRD17 TRAF7 FOXR2 NOTCH2NLA CDH1 TRADD IL18RAP PPIC SLC3A2 MACF1 IL36R RALB SHC1 TEX264
CIT SRPK2 DRD2 CALCOCO1 ANKRD23 CASP8 BMPR1B HGS EFNB1 CD180 CACNG3 KANK1 ANKRD22 NCK2 KIF2A MAP3K4 ERBB2 SCUBE1 TRIO IFNA13 TWIST2 RAB11B CMYA5 MRAS TRAF2
CD40LG
